# detection of renal blood flow

Organism: Homo sapiens
Source: Gene Ontology annotations
Aspect: biological process
Evidence codes: ISS sequence or structural similarity

The process in which the juxtaglomerular cells of the kidneys receive information about the amount of blood flowing through the arterioles and converts the information to a molecular signal.

Genes annotated directly (1):
- PIEZO2 (piezo type mechanosensitive ion channel component 2): involved in, ISS

Identifier: GO:0002000
Parent terms: is a detection of mechanical stimulus; part of renal response to blood flow involved in circulatory renin-angiotensin regulation of systemic arterial blood pressure
